# embryonic lethal late emb

Organism: Caenorhabditis elegans
Source: WormBase phenotype annotations

Animals die during the final stages of embryogenesis. In C. elegans, this lethality refers to death during the last (3-fold) stage of embryogenesis, which normally occurs 620-800 min after the first cleavage at 20C, the stage after elongation.

Genes whose perturbation gives this phenotype (75):
- lsy-22 (STI1 domain-containing protein): (RNAi) WBPaper00004402
- pop-1 (Protein pop-1): (RNAi) WBPaper00004402
- rpb-7 (DNA-directed RNA polymerase II subunit RPB7): (RNAi) WBPaper00004402
- mag-1 (Protein mago nashi homolog): (RNAi) WBPaper00004402
- pyr-1 (Glutamine-dependent carbamoyl-phosphate synthase): (allele) WBPaper00031153
- ucr-2.2 (Peptidase M16 N-terminal domain-containing protein): (RNAi) WBPaper00027699
- pid-3 (Protein pid-3): (RNAi) WBPaper00004402
- F13H6.24 (ncRNA): (allele) WB:WBVar00249562
- rpb-3 (DNA-directed RNA polymerase RpoA/D/Rpb3-type domain-containing protein): (RNAi) WBPaper00004402
- ucr-2.3 (Peptidase M16 N-terminal domain-containing protein): (RNAi) WBPaper00027699
- ekl-4 (DNA methyltransferase 1-associated protein 1): (RNAi) WBPaper00004402
- smo-1 (Small ubiquitin-related modifier): (RNAi) WBPaper00004402
- lgg-2 (Protein lgg;Protein lgg-2): (RNAi) WBPaper00040387
- rba-1 (putative histone-binding protein rba-1): (RNAi) WBPaper00004402
- syf-1 (Pre-mRNA-splicing factor SYF1): (RNAi) WBPaper00004402
- prp-17 (Pre-mRNA-processing factor 17): (RNAi) WBPaper00004402
- ptr-2 (SSD domain-containing protein): (RNAi) WBPaper00004402
- mppa-1 (Mitochondrial-processing peptidase subunit alpha): (RNAi) WBPaper00027699
- let-504 (NF-kappa-B-activating protein C-terminal domain-containing protein): (RNAi) WBPaper00004402
- rsp-6 (putative splicing factor, arginine/serine-rich 6): (RNAi) WBPaper00003988
- rsp-1 (putative splicing factor, arginine/serine-rich 1): (RNAi) WBPaper00003988
- F13H6.10 (ncRNA): (allele) WB:WBVar00249562
- taf-1 (Bromo domain-containing protein;Transcription initiation factor TFIID subunit 1): (RNAi) WBPaper00004402
- sys-1 (Beta-catenin homolog sys-1): (RNAi) WBPaper00004402
- hmp-2 (Armadillo/beta-catenin-like repeat protein;Beta-catenin-like protein hmp-2): (RNAi) WBPaper00004402
- ucr-1 (Cytochrome b-c1 complex subunit 1, mitochondrial;Peptidase M16 C-terminal domain-containing protein): (RNAi) WBPaper00027699
- prp-31 (U4/U6 small nuclear ribonucleoprotein Prp31): (RNAi) WBPaper00004402
- spt-16 (FACT complex subunit spt-16): (RNAi) WBPaper00004402
- rsp-5 (putative splicing factor, arginine/serine-rich 5): (RNAi) WBPaper00003988
- F33D11.10 (RNA helicase): (RNAi) WBPaper00004402
- prp-4 (Pre-mRNA processing factor 4 (PRP4)-like domain-containing protein): (RNAi) WBPaper00004402
- mex-3 (Growth-regulating factor;K Homology domain-containing protein): (RNAi) WBPaper00004402
- let-502 (Rho-associated protein kinase let-502): (allele) WBPaper00030733; (RNAi) WBPaper00004402
- srz-4 (Serpentine Receptor, class Z): (RNAi) WBPaper00004402
- wwp-1 (E3 ubiquitin-protein ligase wwp-1): (RNAi) WBPaper00004240
- rbpl-1 (E3 ubiquitin-protein ligase RBBP6): (RNAi) WBPaper00004402
- ucr-2.1 (Peptidase_M16 domain-containing protein): (RNAi) WBPaper00027699
- psf-2 (putative DNA replication complex GINS protein PSF2): (RNAi) WBPaper00004402
- rsp-4 (putative splicing factor, arginine/serine-rich 4): (RNAi) WBPaper00003988
- apg-1 (AP-1 complex subunit gamma): (RNAi) WBPaper00004402
- teg-4 (Splicing factor 3B subunit 3): (RNAi) WBPaper00004402
- mek-2 (Dual specificity mitogen-activated protein kinase kinase mek-2): (RNAi) WBPaper00004402
- vab-10 (Calponin-homology (CH) domain-containing protein;GAR domain-containing protein;Microtubule-actin cross-linking factor 1;Nesprin-1;Spectrin beta chain): (RNAi) WBPaper00004402
- let-526 (ARID domain-containing protein): (RNAi) WBPaper00004402
- lgg-1 (Protein lgg-1): (RNAi) WBPaper00040387
- F31C3.6 (Shavenoid isoform B-like N-terminal domain-containing protein): (RNAi) WBPaper00004402
- mppb-1 (Mitochondrial-processing peptidase subunit beta): (RNAi) WBPaper00027699
- F13H6.13 (ncRNA): (allele) WB:WBVar00249562
- rsp-3 (putative splicing factor, arginine/serine-rich 3): (RNAi) WBPaper00003988; (RNAi) WBPaper00005023
- F28C6.5 (Amelotin): (RNAi) WBPaper00006292
- bcl-11 (C2H2-type domain-containing protein): (allele) WB:WBVar00249562
- cdc-5L (Cell division cycle 5-like protein): (RNAi) WBPaper00004402
- pdi-2 (Protein disulfide-isomerase 2): (RNAi) WBPaper00030802
- cdt-1 (CDT1 Geminin-binding domain-containing protein): (RNAi) WBPaper00004402
- rnp-4 (RNA-binding protein rnp-4): (RNAi) WBPaper00005960
- crn-1 (Flap endonuclease 1): (RNAi) WBPaper00004402
- let-2 (Collagen alpha-2(IV) chain): (allele) WBPaper00032451
- tlf-1 (TATA box-binding protein-like 1): (RNAi) WBPaper00004402
- cir-1 (CBF1-interacting co-repressor CIR N-terminal domain-containing protein): (RNAi) WBPaper00004402
- C36B1.14 (Cysteine-rich PDZ-binding protein): (RNAi) WBPaper00004402
- mfap-1 (Microfibrillar-associated protein 1): (RNAi) WBPaper00004402
- taf-5 (Transcription initiation factor TFIID subunit 5): (RNAi) WBPaper00004402
- let-49 (Mediator of RNA polymerase II transcription subunit 7): (RNAi) WBPaper00004402
- F13H6.16 (ncRNA): (allele) WB:WBVar00249562
- imb-3 (Importin N-terminal domain-containing protein): (RNAi) WBPaper00004402
- ints-1 (Integrator complex subunit 1 RPB2-binding domain-containing protein): (RNAi) WBPaper00004402
- cpf-1 (Cleavage stimulation factor 50 kDa subunit): (RNAi) WBPaper00006292
- hel-1 (Spliceosome RNA helicase DDX39B homolog): (RNAi) WBPaper00005960
- rga-2 (Rho GTPase-activating protein 20): (allele) WBPaper00030733
- rsp-2 (putative splicing factor, arginine/serine-rich 2): (RNAi) WBPaper00003988
- rsr-1 (PWI domain-containing protein): (RNAi) WBPaper00006292
- mcm-5 (DNA replication licensing factor mcm-5): (RNAi) WBPaper00030767
- ints-8 (INTegrator complex Subunit homolog): (RNAi) WBPaper00004402
- ints-4 (Integrator complex subunit 4/Protein SIEL C-terminal Ig-like domain-containing protein): (RNAi) WBPaper00004402
- F28D9.4 (Transmembrane protein 242): (RNAi) WBPaper00006292

Identifier: WBPhenotype:0001020
Parent terms: is a embryonic lethal
